# UDP-glucose 4-epimerase activity

Organism: Danio rerio
Source: Gene Ontology annotations
Aspect: molecular function
Evidence codes: IBA biological aspect of ancestor; IEA electronic annotation

Catalysis of the reaction: UDP-glucose = UDP-galactose.

Genes annotated directly (1):
- gale (UDP-galactose-4-epimerase): enables, IEA; IBA

Identifier: GO:0003978
Parent terms: is a racemase and epimerase activity, acting on carbohydrates and derivatives
